cerebellum structural organization
Mus musculus, Gene Ontology annotations

The process that contributes to the act of creating the structural organization of the cerebellum. This process pertains to the physical shaping of a rudimentary structure. The cerebellum is the portion of the brain in the back of the head between the cerebrum and the pons. The cerebellum controls balance for walking and standing, modulates the force and range of movement and is involved in the learning of motor skills.

Identifier: GO:0021589
Synonyms: cerebellum structural organisation
Parent terms: is a anatomical structure arrangement; part of hindbrain structural organization; part of cerebellum morphogenesis
Aspect: biological process
Evidence codes: IMP mutant phenotype

Genes annotated directly (2):
- Dab1 (disabled 1): acts upstream of or within, IMP (occurs in cerebellum) PMID:9338785
- Hspa5 (heat shock protein family A (Hsp70) member 5): involved in, IMP PMID:19816510
